# abnormal eyelid morphology

Organism: Mus musculus
Source: Mouse Genome Informatics, Mammalian Phenotype annotations of single-gene genotypes

any structural anomaly of the skin folds covering the front of the eyeball

Genes whose perturbation gives this phenotype (42):
- Acvr2a (activin receptor IIA): Acvr2a<tm1Zuk>/Acvr2a<tm1Zuk> PMID:7885474
- Awat2 (acyl-CoA wax alcohol acyltransferase 2): Awat2<em1(IMPC)Mbp>/Awat2<em1(IMPC)Mbp>; Awat2<em1(IMPC)Mbp>/Y; Awat2<tm1.2Golc>/Awat2<tm1.2Golc> PMID:32851726; 1 more
- Barx2 (BarH-like homeobox 2): Barx2<tm1b(EUCOMM)Hmgu>/Barx2<tm1b(EUCOMM)Hmgu>
- Cdo1 (cysteine dioxygenase 1, cytosolic): Cdo1<tm1.1Mhst>/Cdo1<tm1.1Mhst> PMID:21693692
- Cfap47 (cilia and flagella associated protein 47): Cfap47<em1(IMPC)Hmgu>/Y; Cfap47<em1(IMPC)Hmgu>/Cfap47<em1(IMPC)Hmgu>
- Chuk (conserved helix-loop-helix ubiquitous kinase): Chuk<tm1Mka>/Chuk<tm1Mka> PMID:11053261
- cl: cl/cl
- Cxcr4 (C-X-C motif chemokine receptor 4): Cxcr4<em1(IMPC)Mbp>/Cxcr4<+>
- Dsg1b (desmoglein 1 beta): Dsg1b<tm1a(KOMP)Wtsi>/Dsg1b<tm1a(KOMP)Wtsi>
- Duoxa2 (dual oxidase maturation factor 2): Duoxa2<tm1b(KOMP)Wtsi>/Duoxa2<tm1b(KOMP)Wtsi>
- E330023G01Rik (RIKEN cDNA E330023G01 gene): E330023G01Rik<Tn(pb-Act-RFP)1.1Zhu>/E330023G01Rik<Tn(pb-Act-RFP)1.1Zhu> PMID:24565867
- Eda (ectodysplasin-A): Eda<Ta>/Y PMID:13103353
- Edaradd (EDAR associated via death domain): Edaradd<cr>/Edaradd<cr>
- Egfr (epidermal growth factor receptor): Egfr<Vel>/Egfr<+> PMID:15020428
- Epb41l1 (erythrocyte membrane protein band 4.1 like 1): Epb41l1<tm1b(EUCOMM)Wtsi>/Epb41l1<tm1b(EUCOMM)Wtsi>
- Frem2 (Fras1 related extracellular matrix protein 2): Frem2<ne>/Frem2<ne>
- Grip1 (glutamate receptor interacting protein 1): Grip1<eb>/Grip1<eb> PMID:10974668
- Gy (gyro deletion region): Gy/Y PMID:3460077
- Hr (Hr, lysine demethylase and nuclear receptor corepressor): Hr<rh>/Hr<rh> PMID:2458328
- Lratd1 (LRAT domain containing 1): nse1/nse1 PMID:12955145
- Lrrk1 (leucine-rich repeat kinase 1): Lrrk1<tm1b(KOMP)Wtsi>/Lrrk1<tm1b(KOMP)Wtsi>
- Map3k1 (mitogen-activated protein kinase kinase kinase 1): Map3k1<tm1Yxia>/Map3k1<tm1Yxia> PMID:12941696
- Meis2 (Meis homeobox 2): Meis2<tm1.2Zkoz>/Meis2<tm1.2Zkoz> PMID:26545946
- Mitf (melanogenesis associated transcription factor): Mitf<Mi-wh>/Mitf<mi-x>
- Nipbl (NIPBL cohesin loading factor): Nipbl<Gt(RRS564)Byg>/Nipbl<+> PMID:19763162
- Ntrk2 (neurotrophic tyrosine kinase, receptor, type 2): Ntrk2<tm1Rohr>/Ntrk2<tm1Rohr> PMID:10516311
- Nxn (nucleoredoxin): Nxn<tm1b(EUCOMM)Wtsi>/Nxn<+>
- oe (open eyelids): oe/oe
- Otx2 (orthodenticle homeobox 2): Otx2<tm1Sia>/Otx2<+> PMID:7590242
- Pdcd2 (programmed cell death 2): Pdcd2<tm1b(EUCOMM)Wtsi>/Pdcd2<+>
- Plau (plasminogen activator, urokinase): Plau<tm1Mlg>/Plau<tm1Mlg> PMID:8133887
- Ppp1r13l (protein phosphatase 1, regulatory subunit 13 like): Ppp1r13l<woe2>/Ppp1r13l<woe2> PMID:22928477
- Prickle1 (prickle planar cell polarity protein 1): Prickle1<tm1Asw>/Prickle1<tm1Asw> PMID:25190059; Prickle1<tm1Asw>/Prickle1<tm1.2Asw> PMID:25190059
- Rarg (retinoic acid receptor, gamma): Rarg<tm1Ipc>/Rarg<tm1Ipc> PMID:8388780
- Rock1 (Rho-associated coiled-coil containing protein kinase 1): Rock1<tm1Sna>/Rock1<tm1Sna> PMID:15753128
- Rxra (retinoid X receptor alpha): Rxra<tm1.1Pcn>/Rxra<tm1.1Pcn> PMID:19255444
- Sfn (stratifin): Sfn<Er>/Sfn<Er> PMID:6374282
- Sirt1 (sirtuin 1): Sirt1<tm1Mcby>/Sirt1<tm1Mcby> PMID:28273169; Sirt1<tm2.1Mcby>/Sirt1<tm2.1Mcby> PMID:28273169
- Sox11 (SRY (sex determining region Y)-box 11): Sox11<tm1Weg>/Sox11<tm1Weg> PMID:15254231
- Tgfa (transforming growth factor alpha): Tgfa<tm1Unc>/Tgfa<tm1Unc> PMID:8477445
- Tuft1 (tuftelin 1): Tuft1<tm1a(KOMP)Wtsi>/Tuft1<tm1a(KOMP)Wtsi>
- Txnl1 (thioredoxin-like 1): Txnl1<em1(IMPC)Tcp>/Txnl1<em1(IMPC)Tcp>

Further genes annotated to more specific terms (217):
Hmbs, Plk2, Chd7, H2-K1, Dst, Vsx2, Tmem106b, Sec24b, Inhbb, Edar, Plp1, Adk, Hspg2, Efemp2, Stambp, Atf4, Scd1, Src, Usp1, Luzp1, Ache, Limk2, Dsc1, Nfib, Spns2,
Kmt2c, Ubn2, f, Mp, Lztr1, Ptpn11, Wiz, Tcf7l1, Egr2, Prmt3, Snap25, Msx2, Nfix, eob, Bld, Slc39a13, Neu1, Gab1, Bmp4, Tbx10, Raf1, Kif21a, Ngf, Atp11a, Gfra2,
Ctnnb1, Elp1, opey, Plag1, Ikzf2, Plg, Aadat, Six1, Ubac1, Cyp26b1, Adnp, Foxc2, Cyp7a1, Axd, Soat1, Cecr2, ap, Dsc2, Arb2a, Nfkbiz, Porcn, Rab3gap2, Slx4, exf, Myo10,
Chrna3, Cask, Apaf1, Lgr4, Pitx3, Rgs7, Twist2, Alx3, Eml1, Rara, Far, Alx1, Lmo4, Ptk7, Foxl2, eob5, Map2k1, Ednra, Fgf10, Fbxo11, Tfap2a, Eya1, Runx2, Stol, Gsx1,
Osr2, Hoxc13, Scrib, Artn, Fbxw7, Grhl3, Ahdc1, Foxe3, Alx4, Lrp6, Smoc1, gp, Dhrs3, Zfp750, Rnd3, Elovl3, Pygo2, Plekha5, Gcn1, Tyro3, Errfi1, Dmac2l, Traf6, Bmp7, Cidea,
Dgkd, Jun, Rad23b, Kat2a, Dscam, Atp1b2, Ostm1, Cbs, Gnptab, Bcl11b, Idua, Egr3, Abl1, Hmgb1, Sod1, fh, Gfra3, Ski, Ptpn2, skc3, Gas1, Adam17, Hoxa5, Zfp462, Foxp2,
Dbh, Cm, Axin2, Celsr1, Mmp2, Ndufs4, Ubl7, Thbs1, Sharpin, Rfxap, Kntc1, Ror2, Vangl2, Kat14, Frem1, Ddc, Nectin1, Gli3, shmy, Rdns, Rreb1, Irx5, Fign, Gpr37l1, Sirt6,
Far2, Frmd6, Ntrk1, Map1b, Alkal2, Acta1, Sig, Clec16a, Rarb, Cyb561, Atxn7, Zbtb5, Twsg1, Tmem209, Cpap, Awat1, Igf2, Nrtn, Foxp3, Trp63, Fras1, Tor1a, Dlk1, Pax6, Ehd1,
Foxc1, Fgfr2, Pbx1, Eo, Ash1l, Slc20a2, Satb1, Mkks, lg, Bmal1, Neb, Neurod2, Rnf168, Prkch, Ctsa, Hsd3b6, Grm1

Identifier: MP:0001340
Synonyms: abnormal blephara morphology; abnormal blepharon morphology; abnormal eye lid morphology; abnormal eyelids morphology; abnormal palpebra morphology; abnormal palpebrae morphology
Parent terms: is a abnormal eye morphology
Child terms with annotated genes: eyelids open at birth (70); absent eyelids (13); blepharoptosis (22); abnormal eyelid aperture (59); abnormal timing of postnatal eyelid opening (67); abnormal Meibomian gland morphology (22); thick eyelids (5); ectropion (1); entropion (1); eyelid edema (5); abnormal eyelid development (33); abnormal palpebral conjunctiva morphology (1); eyelid hypoplasia (2); eyelid hyperplasia (1); abnormal eyelid margin morphology (5); abnormal eyelid cilium morphology (8); abnormal canthus morphology (9); abnormal eyelid muscle morphology (2)
